Organism: Homo sapiens
Source: ChEA3 tissue library, brain
Content: genes co-expressed with the factor in samples of this tissue

Co-expressed genes (300):
CSNK1A1, IGDCC4, RO60, LDHAL6CP, SOX4, ZBTB10, CHD9, EIF4E, C6orf62, ANKRD10, SKIL, FGD4, RFX3, SLC35F1, WNK3, FNIP1, ARID2, ETNK1, RIMKLB, PTBP2, MARCKS, TLK1, MRPL42, RFTN2, ZNF286A,
CBX5, FAM171B, CPLANE1, AQR, ABCA1, KDM5B, RP11-153M7.3, ACSM2A, PPP1CB, SNRPGP10, NHSL1, RDH16, TIGD1, ZNF460, HTN3, SRGAP2C, TMEM33, ANGPTL1, AEBP2, GDAP2, POU5F2, ZNF292, LCLAT1, TFPI, KLHL28,
ARHGAP15, SEPTIN11, EYS, ASB3, FAM117B, FZD3, SULT1C4, THUMPD1, ALG10B, TMEM182, DCUN1D4, ITGB8, ZNF638, TET1, KLHL24, MAPK1IP1L, TIA1, ZNF124, SSBP2, TNRC6B, ANP32E, HBP1, CHD1, PUS7L, TOR1AIP2,
ZNF626, SALL3, ZNF518A, UBA6, BAZ2B, BROX, ZNF117, SAR1A, ZNF780A, SESN3, SRSF6, POTEC, MED13, TRA2A, PAPOLA, SRP9, GADL1, TCF12, STRN3, MIB1, PPIP5K2, PTEN, CYSLTR1, LCORL, AASS,
MTPAP, SDCBP, PATE4, SHC4, BAG4, SBNO1, ACSM2B, C9orf72, SHPRH, SLX4IP, ARID1B, MARCHF6, TCF4, ZNF518B, CDK6, ATAD2B, SRGAP2B, TMEM209, TECRL, OLA1P3, SUGT1, TASOR, NUP43, BZW1, KMT2E,
KCNE4, TOB1, STON2, PCMTD2, PGM3, PHIP, CXADR, HTN1, CRB1, TMEM41B, BMPR1A, PCMTD1, TBL1XR1, LNPK, ZNF451, LCOR, AC007677.2, BNIP2, SP4, MIER1, SCYL2, PTPRG, ZNF121, PAFAH1B2, HAPSTR1,
SRSF3, RP11-749H20.3, MARCHF7, ZDHHC15, ZNF736, CHP1, ADAM10, DLX2, DHX36, MGA, EIF3E, HMGCS1, TMEM212, MMS22L, ZNF284, SOX11, RARS2, TPH2, ORC4, TRAPPC3L, AKR1B15, CCNG1, CFAP69, WEE1, ZNF812P,
ZNF675, BMS1P1, IBTK, TGFBR1, APOL4, PPP6R3, ARF6, RP11-307A17.2, AL023806.1, ZBTB37, RP11-460G11.2, ZSCAN30, PARP15, TEX35, CCDC90B, TET2, DCUN1D1, IFT81, NXNL2, TOP2B, RIF1, FRYL, ZNF891, RNF217, PGAP1,
SNX14, TAOK1, BNIP3L, ZNF93, HERC4, PCDHA4, FSIP2, BIRC6, PIAS1, EPPIN, TPTE2P2, C3orf70, HAT1, RSPRY1, NUP107, CEP97, CEP170, EIF2S3, ZNF562, RP11-572P18.1, RP4-635E18.9, CTD-2554C21.2, ZFHX4, TMEM236, NBEAL1,
ZNF681, ZNF680, GALR1, RAP2C, RBPJ, REV3L, WSB1, ZNF91, TP53INP1, DENND4C, POGZ, NCOA3, ASB4, FBXL20, TOGARAM2, SLFN12L, BCHE, INTS6, STAG2, FUBP1, PHC3, RNF139, JMJD1C, PDE6A, MPPED2,
AKAP13, ZNF644, ANKRD20A19P, RND3, THRAP3, FCRL3, SF3B1, FAM76A, EYA3, TCAF2, C18orf54, PRKD3, ZNF528, NBPF14, ZMYM2, CNOT2, CEP350, MYEF2, PDIK1L, RP1-76C18.1, LINC02898, BCLAF1, ROBO2, ZFX, DCAF13,
RP11-484L7.2, NIBAN3, HSD17B2, N4BP2L2, HIBCH, PHKB, KANSL1L, KDM5A, DPYSL2, GCSAML, REEP3, MAP3K1, PSMA4, MCOLN3, SLC5A1, PDS5B, HDAC9, WDR72, CACUL1, UGGT2, NBPF10, ELMOD2, CLN5, BARD1, PCDHB11

Transcription factor: ZNF254 (zinc finger protein 254)
